GO term: Gly-tRNA(Ala) deacylase activity
Species: Macaca mulatta
Database: Gene Ontology annotations
Description: Catalysis of the reaction: glycyl-tRNA(Ala) + H2O = tRNA(Ala) + glycine + H+.
Identifier: GO:0106026
Parent terms: is a aminoacyl-tRNA deacylase activity
Aspect: molecular function
Evidence codes: IEA electronic annotation

Genes annotated directly (3):
- DTD1 (D-aminoacyl-tRNA deacylase 1): enables, IEA
- DTD2 (D-aminoacyl-tRNA deacylase 2): enables, IEA
- F7G164: enables, IEA
